# hormone activity

Organism: Arabidopsis thaliana
Source: Gene Ontology annotations
Aspect: molecular function
Evidence codes: IBA biological aspect of ancestor; IDA direct assay; IGI genetic interaction; ISS sequence or structural similarity

The action characteristic of a hormone, any substance formed in very small amounts in one specialized organ or group of cells and carried (sometimes in the bloodstream) to another organ or group of cells in the same organism, upon which it has a specific regulatory action. The term was originally applied to agents with a stimulatory physiological action in vertebrate animals (as opposed to a chalone, which has a depressant action). Usage is now extended to regulatory compounds in lower animals and plants, and to synthetic substances having comparable effects; all bind receptors and trigger some biological process.

Genes annotated directly (13):
- AT1G47485 (carboxy-terminally encoded peptide protein): enables, IDA PMID:25324386; IBA
- AT5G66815 (uncharacterized protein): enables, IDA PMID:24179096; IDA PMID:31056646; IBA
- AT2G31335 (uncharacterized protein): enables, IGI with AT5G25930 PMID:35617122
- AT2G23440 (uncharacterized protein): enables, IDA PMID:24179096; IDA PMID:31056646; IBA
- RGF9 (root meristem growth factor): enables, IDA PMID:22421050; IBA
- AT1G06137 (uncharacterized protein): enables, IGI with AT5G25930 PMID:35617122; IBA
- RGF8 (root meristem growth factor): enables, IBA
- RGF6 (root meristem growth factor): enables, IDA PMID:22421050
- AT1G06135 (uncharacterized protein): enables, IGI with AT5G25930 PMID:35617122
- AT2G31345 (uncharacterized protein): enables, IGI with AT5G25930 PMID:35617122
- AT3G23123 (uncharacterized protein): enables, IGI with AT5G25930 PMID:35617122; IBA
- AT3G50610 (DNA-directed RNA polymerase II subunit RPB1-like protein): enables, IDA PMID:24179096; IBA
- RGF4 (root meristem growth factor-like protein): enables, IDA PMID:22421050

Genes annotated directly: enables, ISS (41):
- AT1G16950 (uncharacterized protein)
- AT1G29290 (B-cell lymphoma 6 protein)
- AT1G31670 (Copper amine oxidase family protein)
- AT1G49800 (uncharacterized protein)
- AT1G60913 (Rapid alkalinization factor (RALF) family protein)
- AT2G32885 (Rapid alkalinization factor (RALF) family protein)
- AT2G40530 (uncharacterized protein)
- RALF1 (rapid alkalinization factor 1)
- RALF23 (rapid alkalinization factor 23)
- RALFL10 (ralf-like 10)
- RALFL11 (ralf-like 11)
- RALFL12 (RALF-like 12)
- RALFL13 (RALF-like 13)
- RALFL14 (ralf-like 14)
- RALFL15 (RALF-like 15)
- RALFL16 (RALF-like 16)
- RALFL17 (RALF-like 17)
- RALFL18 (ralf-like 18)
- RALFL19 (ralf-like 19)
- RALFL2 (RALF-like 2)
- RALFL20 (RALF-like 20)
- RALFL21 (RALF-like 21)
- RALFL22 (ralf-like 22)
- RALFL24 (ralf-like 24)
- RALFL25 (ralf-like 25)
- RALFL26 (ralf-like 26)
- RALFL27 (ralf-like 27)
- RALFL28 (ralf-like 28)
- RALFL29 (RALF-like 29)
- RALFL3 (RALF-like 3)
- RALFL30 (RALF-like 30)
- RALFL31 (ralf-like 31)
- RALFL32 (ralf-like 32)
- RALFL33 (ralf-like 33)
- RALFL34 (ralf-like 34)
- RALFL4 (ralf-like 4)
- RALFL5 (RALF-like 5)
- RALFL6 (RALF-like 6)
- RALFL7 (RALF-like 7)
- RALFL8 (ralf-like 8)
- RALFL9 (ralf-like 9)

Genes annotated directly: enables, ISS; IBA (7):
AT1G59835, AT2G23445, AT2G35612, AT5G66816, CEP10, CEP7, CEP8

Identifier: GO:0005179
Parent terms: is a receptor ligand activity
